Organism: Homo sapiens
Source: DIANA-TarBase v9

Targets supported by HITS-CLIP (404):
BPTF DEDD2 ZNF521 FOCAD CCNC WWTR1 OSBP2 RAB11FIP2 FLNA MYH9 RALGAPA1 SPTBN2 RALGAPB DOP1A TMEFF2 RBM27 MAP1B CAMTA1 GGCX PLCB1 PRKG1 WAC MACF1 ENSG00000289720 CNTNAP1
RAP1GAP AAK1 ZHX1 CEP350 GABRB2 GUCY1A2 CHUK GNPTG TSNAX NOMO3 ENSG00000285505 ASH1L HGF DNAJC3 GTPBP10 PANK3 RAP2A PTCHD4 SCRN3 PCNX1 C1orf216 WDR26 TUBA8 CSRP2 KIF11
URGCP-MRPS24 BCAP31 MYH10 GON4L CWC15 EMC7 CEP63 B3GALNT1 RNF216 RC3H2 PDPR STK24 MTDH KANK2 KPNB1 RASAL2 ZMYND11 PHACTR1 TFIP11 PHF20L1 MTOR EIF2AK4 KMT2C LOC128031833 ABCA2
PDHA1 FMNL2 INTS4 WRNIP1 LDB1 HOOK3 CHD2 SORL1 ZFR KIF22 ATP11A UBR3 BLTP3A DLG2 ENSG00000260272 ATP1A3 UQCRQ BAZ2A HNRNPR TBCEL ENSG00000285708 SNAP91 ATPAF1 APC DCC
PCDH1 CPT1A NALF1 SLC38A6 PCLO ENSG00000288683 ZNF506 ATP6V1D PTPN4 ATR LIN7A LGR5 SERP1 DDX42 CXXC4 ADD3 NIPBL ANKRD50 GPR146 EFCAB14 MLLT10 MANBAL MAP4 ENSG00000290149 HNRNPA3
PSPC1 FSTL1 EXOC6B TMBIM4 FAT4 CDH10 YES1 NCAM2 PAM BLTP1 WDR11 FASN ADGRL2 YY1AP1 EHD3 HCFC1 VWA8 TP53BP1 PCDHA13 HNRNPA2B1 RAB2A KIF21A PAK2 DNAJC13 EIF3J
RAP2C NEDD8-MDP1 RANBP6 NALCN PCDHAC2 RUNX1T1 NUDT9 SCRN1 TRRAP KCNS2 DBR1 RNF2 CADM2 NFAT5 KIAA0319L MYH7B EPHA4 HDGFL3 SEPTIN7 KCTD2 MAP6 CDC50A ATN1 DDX3Y SLC12A2
SLITRK5 STRN PARM1 GALNT11 ANO4 UGCG PCDHA8 SMG7 AP3S1 PNMA1 FBLN1 ATP8A1 DZIP3 GRIN1 TRIP11 KBTBD3 ELAVL3 INTS7 PCDHA1 RHOT1 FCHO2 DNAI7 STAT3 PPP2R2A IFIH1
TIGD2 MAPK8 AGFG1 NCAM1 GALM TRIM33 TRAF4 ENSG00000282278 RELCH RIMS2 RBFOX2 HMCES STXBP5L PCDHA3 SUPT16H C2CD5 PCDHAC1 CCSER2 PCDHA10 CARNS1 ZDHHC17 ENSG00000285542 SCN2A RPS16 ESYT1
EDC4 YWHAB LRRC34 RPS6KC1 PER2 GNB4 ATP2B2 ENSG00000258830 FUBP1 EBAG9 DMXL2 TEX2 SPTAN1 PPM1G CNKSR2 DHCR24 PCDHGB6 RELN PCDHA4 DOCK4 LRP1 SLC71A1 CIT MAPK10 DCHS2
KCND2 POLR3B CNOT6L DNAJA1 HEATR1 PCDHA9 ZNF212 ARID1B XPO7 PDK3 LRRC8B WDR70 MBNL1 OBSCN ZFYVE16 HAPLN4 MXD4 PCDHA7 MDN1 EPDR1 MAPK8IP3 PFKM PHF14 GOLIM4 VCAN
ENSG00000283761 ATRNL1 TPP2 PEA15 CNIH1 TDP2 ENOX1 CTR9 NEO1 GOLGA4 HPCA COMMD5 MFN2 ZNF644 RYBP PCDHA12 ENSG00000228144 TANC2 UGP2 TMEM25 PCF11 RORA VAPA LRTM2 ARHGEF12
ZNF687 WDFY3 SATB1 ASPNAT RPL36AL TFDP1 NSUN3 LRRC7 CDC23 PLXNC1 ROBO1 SUN2 TENT4A ANK3 RALA RBM27-POU4F3 NR3C2 RSF1 SLK ERBIN KDM3A TIMP3 CCAR1 GAREM1 GOLPH3L
ARFGEF1 NBEAL1 GDI2 TNKS2 TRIO RBM5 PEX6 UBE3B SPAG9 RTKN DNAJC6 SECISBP2L PPP6R3 TBC1D8B BMI1 CTNND2 DCTN3 KLHL12 NEDD8 PLD3 ATG10 JAM3 PCDHA2 HIPK3 TM9SF2
KLF10 NOTCH1 ANGPT2 SALL1 TYRO3 MCF2L2 GSR FOXP1 KIF3A LIMK1 GOLGA2 FIP1L1 IGF2R SHOC2 KTN1 PGRMC1 GGNBP2 KBTBD6 KPNA1 DYNC1LI1 APPBP2 PLCH1 MTLN CANX REPS2
TBCC LNX1 PFKL ARL8B RSBN1 ZFY PCDHA6 PCDHA11 GNS RAB21 DST PSMA7 YWHAG MKNK1 ATP6V1B2 ARFGEF2 PCDHA5 HERC1 R3HDM2 EMC1 EWSR1 POMGNT2 BAIAP2 ELP6 UTP18
ATP6V0C PCDH17 FAM131B NAXE

Targets supported by HITS-CLIP, PAR-CLIP (21):
- AP2A1 (adaptor related protein complex 2 subunit alpha 1)
- CAND1 (cullin associated and neddylation dissociated 1)
- CHD9 (chromodomain helicase DNA binding protein 9)
- CLTC (clathrin heavy chain)
- FAT1 (FAT atypical cadherin 1)
- FBXO11 (F-box protein 11)
- FKBP4 (FKBP prolyl isomerase 4)
- GPCPD1 (glycerophosphocholine phosphodiesterase 1)
- LARP1 (La ribonucleoprotein 1, translational regulator)
- NHLRC2 (NHL repeat containing 2)
- PAPOLA (poly(A) polymerase alpha)
- PSD3 (pleckstrin and Sec7 domain containing 3)
- RAD23B (RAD23 nucleotide excision repair protein B)
- RNF139 (ring finger protein 139)
- SEPTIN2 (septin 2)
- SMG1 (SMG1 nonsense mediated mRNA decay associated PI3K related kinase)
- UPF2 (UPF2 regulator of nonsense mediated mRNA decay)
- USP9X (ubiquitin specific peptidase 9 X-linked)
- WASL (WASP like actin nucleation promoting factor)
- WNK1 (WNK lysine deficient protein kinase 1)
- ZBTB20 (zinc finger and BTB domain containing 20)

Targets supported by PAR-CLIP (222):
ACTL6A ACVR2B ADNP AFF1 AKAP12 AL590132.1 ALDH9A1 AMBRA1 ANKRD16 ARRDC3 ASAP2 ATM ATP7A ATP9A BAZ1B BRD10 BTBD7 BTG2 C5orf15 CALU CCDC6 CCN6 CD2AP CD46 CELF1
CHAC1 CHD8 CHERP CHM CIITA CLOCK CPEB3 CREB1 CREB5 CSNK1A1 CSRP1 DCAF10 DDB1 DDX3X DELE1 DICER1 DNAJA2 DNTTIP1 EEA1 EEF1A1 EEF2 EFEMP1 EI24 EIF2A EIF2AK1
EIF4E2 EIF4G2 ELF1 ENC1 EP300 EPM2AIP1 ETFA ETV6 EXO1 FAN1 FBXO33 FBXO45 FBXW11 FKBP11 FKBP8 FLII FLNB FOXA3 GAA GALNT3 GOLT1B GPR107 GTPBP1 H2BC3 HEATR5A
HECTD1 HIPK1 HLA-E HMBOX1 HMGA1 HMGCR HNRNPUL1 HNRNPUL2 HSPA8 ICMT IFI30 ILF3 INO80D INPP5A INPP5D IPO7 ITPR3 IVD KANSL1 KCTD9 KHSRP KIAA1586 KLF3 KPNA3 LAMTOR3
LCK LEO1 LY86 MAP3K15 MAPK6 MCCC1 MCM9 MED14 MELK MIER3 MRPS22 MSANTD2 MT-CO2 MTHFD1L MTPN MUS81 MYC MYO1G NABP1 NCOA3 NEU3 NFKBIA NSDHL NUP98 OPRL1
PABPC4 PAN2 PANK4 PCSK9 PDCD4 PDP1 PEG10 PELI2 PGPEP1 PHLDB2 PICALM PIK3C2A PLAG1 POLDIP2 PPL PPP1R15B PPP2CA PPTC7 PRDM2 PRKCZ PRPF39 PRPF8 PRRC2C PSMD13 PTBP3
PTEN PUM2 QKI QSER1 QSOX2 RAF1 RB1 RBBP6 RBPJ REPS1 RMDN1 RPA1 RPS6 SACS SGCB SLC15A3 SLC26A2 SLC67A2 SLIRP SNRNP200 SNX18 SON SPRYD3 STAG2 STARD9
STAU1 STAU2 STK38L SYNCRIP TAF15 TAF2 THOC5 THUMPD3 TIMMDC1 TKT TLN1 TMPO TMPRSS11E TNFRSF10B TNPO1 TNRC6A TOPORS TPR TRIM71 TRMT10C TUBB TUT4 UBE2A UBE2G1 UBE4A
UBL3 UBR4 USP46 UTRN VKORC1L1 VMA21 VWDE WDR36 WWC2 XKR7 YWHAE ZBTB38 ZBTB4 ZBTB41 ZNF254 ZNF438 ZNF518B ZNF543 ZNF597 ZNF829 ZNF90 ZRANB2

microRNA: hsa-miR-20b-3p
